# TG(22:4(7Z,10Z,13Z,16Z)/14:0/22:5(7Z,10Z,13Z,16Z,19Z))

Organism: Homo sapiens
Source: Harmonizome dataset HMDB Metabolites of Enzymes
Set type: metabolite
Association: protein-metabolite associations by manual literature curation
Measurement: association by literature curation

Genes (34):
- APOA1 (apolipoprotein A1)
- APOA4 (apolipoprotein A4)
- APOA5 (apolipoprotein A5)
- APOB (apolipoprotein B)
- APOC3 (apolipoprotein C3)
- APOE (apolipoprotein E)
- CD36 (CD36 molecule (CD36 blood group))
- CEL (carboxyl ester lipase)
- CES1 (carboxylesterase 1)
- CETP (cholesteryl ester transfer protein)
- CPT1A (carnitine palmitoyltransferase 1A)
- CPT1B (carnitine palmitoyltransferase 1B)
- CPT2 (carnitine palmitoyltransferase 2)
- DGAT1 (diacylglycerol O-acyltransferase 1)
- DGAT2 (diacylglycerol O-acyltransferase 2)
- LIPA (lipase A, lysosomal acid type)
- LIPC (lipase C, hepatic type)
- LIPE (lipase E, hormone sensitive type)
- LIPF (lipase F, gastric type)
- LIPG (lipase G, endothelial type)
- LPL (lipoprotein lipase)
- MGLL (monoglyceride lipase)
- MOGAT1 (monoacylglycerol O-acyltransferase 1)
- MOGAT2 (monoacylglycerol O-acyltransferase 2)
- MOGAT3 (monoacylglycerol O-acyltransferase 3)
- MTTP (microsomal triglyceride transfer protein)
- P4HB (prolyl 4-hydroxylase subunit beta)
- PLB1 (phospholipase B1)
- PNLIP (pancreatic lipase)
- PNLIPRP1 (pancreatic lipase related protein 1)
- PNLIPRP2 (pancreatic lipase related protein 2 (gene/pseudogene))
- PNPLA3 (patatin like domain 3, 1-acylglycerol-3-phosphate O-acyltransferase)
- PNPLA4 (patatin like domain 4, phospholipase and triacylglycerol lipase)
- SLC27A1 (solute carrier family 27 member 1)

Link: http://www.hmdb.ca/metabolites/HMDB54646
